# CDP-diacylglycerol-serine O-phosphatidyltransferase activity

Organism: Escherichia coli K-12
Source: Gene Ontology annotations
Aspect: molecular function
Evidence codes: IBA biological aspect of ancestor; IDA direct assay; IEA electronic annotation; IMP mutant phenotype

Catalysis of the reaction: CDP-diacylglycerol + L-serine = CMP + O-sn-phosphatidyl-L-serine.

Genes annotated directly (1):
- pssA (phosphatidylserine synthase): enables, IDA PMID:19072541; IDA PMID:193099; IMP PMID:49056; IEA; 1 more

Identifier: GO:0003882
Parent terms: is a CDP-alcohol phosphatidyltransferase activity
